Organism: Candida parapsilosis CDC317
Source: Gene Ontology annotations
Aspect: biological process
Evidence codes: IEA electronic annotation

Genes annotated directly (1):
- CPAR2_212950 (uncharacterized protein): acts upstream of or within, IEA

GO term: regulation of receptor recycling
Any process that modulates the frequency, rate, or extent of receptor recycling.
Identifier: GO:0001919
Parent terms: is a regulation of signaling; is a regulation of macromolecule metabolic process
Regulates: regulates receptor recycling
